GO term: catalase activity
Species: Escherichia coli K-12
Database: Gene Ontology annotations
Description: Catalysis of the reaction: 2 H2O2 = O2 + 2 H2O.
Identifier: GO:0004096
Synonyms: catalase reaction
Parent terms: is a peroxidase activity
Aspect: molecular function
Evidence codes: IBA biological aspect of ancestor; IDA direct assay; IEA electronic annotation; IMP mutant phenotype

Genes annotated directly (4):
- katG (catalase/hydroperoxidase HPI): enables, IDA PMID:10801338; IDA PMID:2223011; IEA; IBA
- adeD (adenine deaminase): enables, IDA PMID:21998098
- katE (catalase HPII): enables, IMP PMID:17916790; IDA PMID:3019370; IMP PMID:6319370; IEA; 1 more
- ccmC (cytochrome c maturation protein C): enables, IBA
